# Increased Mitochondrial Size MP:0011630

Organism: Mus musculus
Source: Enrichr library MGI Mammalian Phenotype Level 4 2024
Set type: genes associated with a phenotype
Resource: http://www.informatics.jax.org/

Genes (22):
Afg3l2, Bcs1l, Cbl, Cd44, Cdk5rap1, Cisd2, Clpp, Des, Dnm1l, Dnm2, Gdap1, Hat1, Ncoa3, Oma1, Opa1, Polg, Rangrf, Rnaseh1, Tfam, Them5, THUMPD3-AS1, Wdr81
